Transcription factor: HOMEZ (homeobox and leucine zipper encoding)
Species: Homo sapiens
Database: ChEA3 tissue library, ovary
Content: genes co-expressed with the factor in samples of this tissue

Co-expressed genes (300):
RP11-16F15.4, MTND4P15, AC004987.10, USP12PX, RP11-742D12.1, AC073465.1, RAX, KRT8P13, RP11-577N1.2, RP11-3L10.3, ZPR1P1, MRPL20P1, RP11-466J24.1, KRT18P43, MTND2P6, ZNF777, RP11-471G13.2, FCF1P9, ACTL9, RP6-204F4.2, RP5-1024G6.9, RP11-467L19.8, RPL23AP51, RPS3AP43, FAM86KP,
GSTM5P1, RP11-393K19.1, SDAD1P2, TRAV23DV6, CARTPT, RP5-947P14.2, RP11-109N23.1, TYRL, CTD-2230M5.3, RP4-725G10.3, PADI6, SLC22A6, RP11-204M4.1, AC017078.1, RP11-546M4.1, TLE1P1, TPT1P8, RP11-342F21.1, GOLGA6L3P, GSTM2, RP11-347J14.4, MTND1P36, ARL2BPP2, FAM8A2P, CTC-563A5.4,
RP11-311P8.2, RP11-844G16.1, CICP5, NDUFB9P1, IPO7P2, TBC1D3P3, PRB3, KRT18P4, FAM30B, ZNF567, RP11-84A14.6, KCNMB3P1, MSI2, FADS6, CASS4, AC008155.2, RP11-19G24.1, ST13P19, RP11-95J11.1, RP11-641C17.4, RP11-16L9.1, NSG2, OR52Z1, IL11RA, SLC60A2,
IL5, SIM1, XXBAC-B562F10.12, RC3H2, UBQLN3, FSCN1P1, AMHR2, AC016716.1, MDFI, RP11-177B4.1, PALB2, RP11-289I10.2, ACER1, SLC6A9, AC254944.1, DAW1, RPSAP16, MAGI3, OR8B2, ACYP2, HMGN1P30, RAD51B, RPSAP74, DGAT2L7P, RP11-44N12.4,
NMNAT3, AE000658.25, HMGB1P7, PRMT1P1, HMGB3P10, PPFIA3, RP11-81M19.1, RIMKLBP1, BNIP3P36, RPF2P1, COG8, VSTM5, POPDC3, MAMSTR, ADAM1B, OR4C50P, CHCHD2P6, WDR59, HTR3E, RP11-477J21.2, RAB25, LRRIQ3, TRAV13-1, RP11-12M9.4, DUSP16,
UNC79, DISP3, ASB16, MYCN, TMEM185A, CAMLG, OR10AD1, NPIPA7, RP11-465N4.2, FCHO1, PDE2A, JMJD7, RP11-767N6.2, L3MBTL3, ACTN3, LMOD2, EVL, PA2G4P3, GMFBP1, AC073091.2, ELMO2P1, LTBP1, EIF1P3, SEPTIN4, MYH7B,
OR5T1, RP11-320N7.1, RP11-349N19.2, ECE2, EGLN2, HNRNPA1P27, RAB26, CARM1, ABHD17AP1, SYT8, KCNAB2, TESC, TSPAN18, IGKV2-10, RASL11B, RP11-278J20.2, FZD7, MYL2, GNPTAB, H2BW2, ZNF672, TRIM60, ZNF792, TNFRSF13B, ZNF603P,
H2AZP3, NDUFAB1P1, TMEM218, AC018641.7, ATG9B, RP11-62C3.10, ID2, AC083873.4, SLC2A8, TRIM50, AC092835.2, PAX3, MRPS36P1, PGK1P2, MCRIP1, CA3, RCC2P6, TTN, CACNA1G, SLIRP-OT1, PET117, AK3P2, RAVER1, KRT18P63, MYBPC3,
RP11-805L22.2, ADCK2, GORASP1, C22orf31, AC005176.2, IGDCC3, TACR2, NLRP11, DCTN1, HIPK2, IRS1, USP19, NCR1, RP11-12N13.1, DBR1, WDR37, ODAD1, CNTNAP3P5, RP11-574E24.3, TET1P1, RP11-276H19.4, GRK3, SIRPB2, RAB40B, OR5M6P,
FAM27D1, MYBPC1, KCTD9P5, DOC2B, FBXO41, DDX51, ZNF860, ANKS1B, CSRP3, MOSPD3, PTPRVP, PACSIN3, KRT24, SMTNL1, CICP23, MYL3, MARCHF5, KCNH4, RHOT2, MYH7, ACVR1C, LHX6, BYSL, METTL27, CTD-2528L19.3,
RP11-305E17.4, MEPCE, UBE2G2, ATG14, RP5-1021I20.4, GPIHBP1, RP11-211G3.2, DCHS1, AMD1P1, VEZF1P1, PEX6, TPD52L3, RP5-1049N15.2, MTMR11, RP11-540B6.2, MTMR8, DNAH10OS, OBSL1, B4GALT3, ATPAF1, INGX, POMT2, NPM1P29, CHAC1, NEK5,
NUDCD3, MYL11, B3GALT5, CABLES1, YES1P1, SHC1P2, PKD1, TAMALIN, RP4-562D20.2, MYOM2, RP11-829H16.1, RP11-432I13.6, ADH5, SEC24A, MON1B, ARMC6, RP13-526J3.1, RP11-179G8.1, RP11-75A5.1, RP3-357I16.1, VWA5B2, TRAV15, SYTL5, AC091069.1, TRAJ55
